Organism: Arabidopsis thaliana
Source: Gene Ontology annotations
Aspect: molecular function
Evidence codes: IBA biological aspect of ancestor; IDA direct assay; IEA electronic annotation

Genes annotated directly (1):
- BCAT-1 (branched-chain amino acid transaminase 1): enables, IDA PMID:15821880; IEA; IBA

Genes annotated directly: enables, IEA; IBA (6):
AT1G50110, ATBCAT-5, BCAT-2, BCAT3, BCAT4, BCAT7

Further genes annotated to more specific terms (1):
- TAA1 (uncharacterized protein)

GO term: branched-chain-amino-acid:2-oxoglutarate transaminase activity
Catalysis of the reaction: a branched-chain amino acid (L-leucine, L-isoleucine and L-valine) + 2-oxoglutarate = L-glutamate + a 2-oxocarboxylate derived from the branched-chain amino acid.
Identifier: GO:0004084
Synonyms: branched-chain amino acid aminotransferase activity; branched-chain-amino-acid transaminase activity
Parent terms: is a amino acid transaminase activity
Child terms with annotated genes: L-leucine:2-oxoglutarate transaminase activity (6); L-valine:2-oxoglutarate transaminase activity (5); L-isoleucine:2-oxoglutarate transaminase activity (5)
